GO term: pollen maturation
Species: Arabidopsis thaliana
Database: Gene Ontology annotations
Description: The final stages of microgametogenesis after the trinucleate stage has been reached resulting in viable pollen grains.
Identifier: GO:0010152
Parent terms: is a developmental maturation; part of pollen development
Aspect: biological process
Evidence codes: IEA electronic annotation; IMP mutant phenotype

Genes annotated directly (17):
- SERK1 (somatic embryogenesis receptor-like kinase 1): acts upstream of or within, IMP PMID:16284306
- AGL94 (AGAMOUS-like 94): involved in, IEA
- GPAT9 (glycerol-3-phosphate acyltransferase 9): involved in, IMP PMID:27325892
- SERK2 (somatic embryogenesis receptor-like kinase 2): acts upstream of or within, IMP PMID:16284306
- REP (Rab escort protein): acts upstream of or within, IMP PMID:34592024
- AGL104 (AGAMOUS-like 104): involved in, IMP PMID:19211705; IEA
- AGL66 (AGAMOUS-like 66): involved in, IMP PMID:19211705; IEA
- RPK2 (receptor-like protein kinase 2): acts upstream of or within, IMP PMID:17419837
- AGL67 (AGAMOUS-like 67): involved in, IEA
- DL1C (DYNAMIN-like 1C): acts upstream of or within, IMP PMID:12834397 | involved in, IMP PMID:18344418
- AGL30 (AGAMOUS-like 30): involved in, IMP PMID:19211705; IEA
- ABCG26 (ABC-2 type transporter family protein): acts upstream of or within, IMP PMID:21696844
- AGL65 (AGAMOUS-like 65): involved in, IMP PMID:19211705; IEA
- GPT1 (glucose 6-phosphate/phosphate translocator 1): acts upstream of or within, IMP PMID:15722468
- BNS (bonsai): involved in, IMP PMID:21441434
- PDR2 (phosphate deficiency response 2): acts upstream of or within, IMP PMID:16291648
- DAD1 (alpha/beta-Hydrolases superfamily protein): acts upstream of or within, IMP PMID:11595796
